Organism: Homo sapiens
Source: ChEA3 tissue library, circulatory
Content: genes co-expressed with the factor in samples of this tissue

Co-expressed genes (300):
IFNL2, IGLVI-63, OR51H1, SPACA1, BPIFB3, OR5F1, MSX2P1, OR4C46, RP11-307N16.7, MTND4P31, LRRC30, CSAG2, RP11-136I13.2, LARP7P3, RP11-669M2.2, KRTAP4-5, IGLCOR22-1, RP11-241K18.2, OR52X1P, SOX14, OR4D2, OOSP2, RP11-111E14.2, RP11-69L16.6, SCGB1C1,
OR52M1, RP11-613F22.7, OR4K13, OR6C1, OR10J7P, RP5-879K22.1, OR6J1, OR5G3, FYTTD1P1, MTCO2P1, RP11-857B24.2, TMT1AP1, OR9A3P, RP11-146E23.2, BNIP5, OR10J3, H2BP6, OR10J8P, CTC-490E21.12, RP11-666A1.4, RP11-393B14.2, OR6C6, RP11-107C16.2, AF146191.6, OR52N2,
STRA8, MLLT10P2, RPS23P4, RP11-15H7.2, TRIM51BP, MAGEB5, NANOS2, BTNL2, RP11-576N17.4, RP11-184C23.4, RP11-126O22.3, PPP1R2P2, WNT8A, VSX2, RP5-1055C14.6, RPL7L1P13, SMIM23, OR9A4, LA16C-349E11.1, OPALIN, RP11-986E7.2, COL20A1, RP11-126O22.11, RPS20P23, TXNRD3,
GSTM2P1, RP11-216L13.16, KRT8P43, RP11-104H15.12, ENPP7, RP11-75L1.6, TRPM1, CTRB1, TMEM196, RP11-206P5.2, NHLH1, SERPINI2, AC018865.5, SH2D4B, PGAM1P3, RP11-638L3.4, MC5R, GJB4, IFNL4P1, MAJIN, AC073135.7, SEPTIN14P13, SEPTIN14P3, SEPT14P9, ERN1,
OR9I2P, OR6B2, KRTAP27-1, OR4P4, NAMPTP2, AC017079.3, CTB-31N19.2, RP11-466G12.3, COX4I1P1, OR52N4, TRBV23OR9-2, RP11-440G2.2, RP11-205A8.3, RP11-12D24.6, TRIM64C, DUTP5, FOXR2, LDHAL6FP, CKS1BP5, GPR119, SNAPC1, GPR139, HMGN1P17, RP11-719C20.1, DEFB130A,
OR5W2, RP11-1236K1.1, RP11-213L8.1, RP11-21C4.5, FAM194C, RP6-99M1.1, GPR32P1, IGLV11-55, SCGB1D2, OR4C50P, RP11-434J24.3, GARIN3, SSTR3, VN1R92P, RP11-686D22.2, CTC-344H19.6, RP11-72I18.1, OOSP1, SAMD9, NXF5, RP11-182J1.11, RP11-1109M24.7, VWA3A, OR4C15, RPSAP64,
LRIT1, OR9A1P, HERC6, EVPLL, RBM48P1, TRIM40, VN1R10P, RP5-933K21.2, OR11H3P, SRD5A3P1, CTD-2134P3.2, OR2K2, TEKT1, IL17A, MTND6P16, UNC5CL, GH1, MRPS15P1, RP11-719N22.1, RP11-146P2.1, XKR7, IGHV3OR16-12, SP110, MMP26, MTND5P28,
RP11-61K20.1, OR4C16, SLC20A1P3, LL22NC03-123E1.5, DUX4L27, RP11-777B9.1, CEACAM20, GAST, RP11-72M10.4, HSD3B2, OR5BL1P, DASS-161H22.6, FAM86KP, OR52I2, OR52B6, RSAD2, FBXO39, OASL, CMPK2, AC114760.1, RP1-273P12.1, FCF1P4, FUCA1P1, ZRSR2P1, CH507-145C22.2,
ABCB11, PNPT1, GAPDHP33, RRH, TRIM64, RP11-6L6.2, RP11-126O22.7, IFIT2, DNM1P33, DRICH1, OR7E115P, RP11-85D18.1, RP3-461F17.2, C8A, RP11-445O16.2, DDX60, FAM231B, ZNFX1, EPSTI1, IFIT3, SYCE2, USP36, RP5-884C9.3, TLK2, UGT2A3P7,
RP11-375A20.1, RAD23BP3, AC093084.1, RP11-89B16.2, ATP5PDP1, RP11-572P18.2, RP11-1167A19.6, TRBV7-2, RP11-652G5.2, ZC3H12C, OAS2, AC002519.6, RP11-1319K7.1, RP11-195E2.2, SI, HSF5, RIGI, APOL5, SAGE3P, HELZ2, DDX60L, RP11-727A23.8, IFIH1, IFIT5, OR7H1P,
GPHA2, OAS3, CANX, AC006115.6, CTC-559E9.12, TRIM14, HERC5, IFI6, PPP1R14BP5, RP11-1277A3.2, BRAP, MX1, MX2, SLC17A2, USP18, RP11-113K21.3, ACR, OLIG2, SOHLH1, DTX3L, RNF148, CFAP43, RP11-1070A24.1, SLC10A5, RP11-685B14.3,
RP11-362M19.1, SP6, UGT3A2, MTCYBP8, RP1-136J15.1, NLGN3, RNF6, GPATCH1, RP5-1049N15.2, IFIT1, RP11-799D4.1, HSD3BP4, DCLRE1CP1, CDV3, SLC25A39P2, SLC12A7, CYP1A1, OR5B19P, LGALS7, CTB-88F18.2, CYP2C61P, SQSTM1, ATP6V1G2-DDX39B, ATF4, SLC8A2

Transcription factor: GSX1 (GS homeobox 1)
